GO term: cone photoreceptor outer segment
Species: Canis lupus familiaris
Database: Gene Ontology annotations
Description: The outer segment of a vertebrate cone photoreceptor that contains membrane discs that are contiguous with the ciliary membrane and containing opsin photoreceptor proteins.
Identifier: GO:0120199
Parent terms: is a photoreceptor outer segment
Aspect: cellular component
Evidence codes: IBA biological aspect of ancestor; IEA electronic annotation

Genes annotated directly (4):
- RD3 (RD3 regulator of GUCY2D): located in, IEA
- GUCA1B (guanylate cyclase activator 1B): is active in, IBA | located in, IEA
- SLC24A4 (solute carrier family 24 member 4): located in, IEA
- GUCA1A (guanylate cyclase activator 1A): is active in, IBA | located in, IEA
